# astral microtubule organization (GO:0030953)

Organism: Caenorhabditis elegans
Source: WormEnrichr library GO Biological Process 2018
Set type: genes annotated to a Gene Ontology biological process

Genes (10):
- tpxl-1 (TPX2 domain-containing protein)
- atx-2 (Ataxin-2 homolog;Sm domain-containing protein)
- let-711 (CCR4-NOT transcription complex subunit let-711)
- knl-1 (Outer kinetochore KNL1 complex subunit knl-1)
- cls-1 (Protein CLASP-1)
- klp-7 (Kinesin-like protein)
- cls-3 (Protein CLASP-3)
- dcn-1 (Defective in cullin neddylation protein 1)
- cls-2 (Protein CLASP-2;TOG domain-containing protein)
- tac-1 (Transforming acid coiled-coil-containing protein 1)
